# N-terminal protein myristoylation (GO:0006499)

Organism: Mus musculus
Source: miEAA, GO Annotations indirect mature

microRNAs (2):
mmu-miR-425-5p, mmu-miR-9-5p
